Organism: Homo sapiens
Source: Harmonizome dataset GeneSigDB Published Gene Signatures
Set type: PubMedID
Association: gene-PubMedID associations by PubMedID of publication reporting gene signature
Measurement: association by data aggregation

Genes (61):
AKT3, AKTIP, AREG, CD9, CDH2, CDH3, CEACAM1, CEACAM5, CEACAM6, CTNNA1, CTNNAL1, CTNND1, CXCL8, EGFR, EREG, EZR, FCF1, IGF1R, IGF2BP2, IGF2BP3, IGFBP3, IGFBP5, IGFBP6, IL15, IL18,
IL1A, IL1B, ITGA2, ITGA3, ITGA6, ITGAV, ITGB1, ITGB4, ITGB6, ITGB8, MAP3K13, MAP3K2, MAP3K7, MAP3K8, MAP3K9, MAP4K3, MAP4K5, MAP7D1, MAPK1, MAPK6, MBIP, MEMO1, MIB1, MMP10, MMP28,
MUC16, MUC4, PCDH1, PCDH7, PCDHB14, RIOK3, TAB2, TAB3, TBK1, TGFA, VEGFC

Set: 20553613-AF-1
Study: PMID:20553613
Link: http://genesigdb.org/genesigdb/signaturedetail.jsp?signatureId=20553613-AF-1
